Organism: Homo sapiens
Source: Gene Ontology annotations
Aspect: molecular function
Evidence codes: EXP inferred from experiment; IBA biological aspect of ancestor; IDA direct assay; IEA electronic annotation; ISS sequence or structural similarity

Genes annotated directly (4):
- GOT2 (glutamic-oxaloacetic transaminase 2): enables, IEA
- KYAT1 (kynurenine aminotransferase 1): enables, IDA PMID:19338303; EXP PMID:28097769; IEA; IBA
- KYAT3 (kynurenine aminotransferase 3): enables, IEA; ISS; IBA
- AADAT (aminoadipate aminotransferase): enables, EXP PMID:18056995; IDA PMID:18620547; IEA; IBA

GO term: L-kynurenine:2-oxoglutarate transaminase activity
Catalysis of the reaction: 2-oxoglutarate + L-kynurenine = H2O + kynurenate + L-glutamate. The product 4-(2-aminophenyl)-2,4-dioxobutanoate is converted into kynurenate by a spontaneous reaction. Also acts on 3-hydroxykynurenine to form xanthurenate.
Identifier: GO:0016212
Synonyms: kynurenine-oxoglutarate aminotransferase activity; kynurenine-oxoglutarate transaminase activity
Parent terms: is a transaminase activity
